negative regulation of kinase activity
Homo sapiens, miEAA, miRPathDB GO Biological process mature

microRNAs (40):
hsa-miR-130b-3p, hsa-miR-1233-5p, hsa-miR-548m, hsa-miR-654-3p, hsa-miR-3191-5p, hsa-miR-126-3p, hsa-miR-199a-5p, hsa-miR-8089, hsa-miR-203a-3p, hsa-miR-4667-5p, hsa-miR-181a-5p, hsa-miR-663a, hsa-miR-3201, hsa-miR-4505, hsa-miR-3658, hsa-miR-4464, hsa-miR-4678, hsa-miR-4700-5p, hsa-miR-200c-3p, hsa-miR-5787, hsa-miR-744-5p, hsa-miR-125b-5p, hsa-miR-22-3p, hsa-miR-329-5p, hsa-miR-221-3p,
hsa-miR-16-5p, hsa-miR-6732-5p, hsa-miR-129-1-3p, hsa-miR-21-5p, hsa-miR-129-2-3p, hsa-miR-4791, hsa-miR-148a-3p, hsa-miR-144-3p, hsa-miR-125a-5p, hsa-miR-133b, hsa-miR-515-3p, hsa-miR-1908-5p, hsa-miR-26b-5p, hsa-miR-155-5p, hsa-miR-140-5p
